THIORIDAZINE
Homo sapiens, DGIdb

Targets (27):
- IDH1 (isocitrate dehydrogenase (NADP(+)) 1): DTC
- CYP2J2 (cytochrome P450 family 2 subfamily J member 2): PharmGKB
- HTR1A (5-hydroxytryptamine receptor 1A): inhibitor; GuideToPharmacology
- NPSR1 (neuropeptide S receptor 1): DTC
- HTR2A (5-hydroxytryptamine receptor 2A): inhibitor; ChEMBL, GuideToPharmacology, TEND, TdgClinicalTrial
- CYP1A2 (cytochrome P450 family 1 subfamily A member 2): PharmGKB
- KCNH2 (potassium voltage-gated channel subfamily H member 2): DTC, PharmGKB
- HRH1 (histamine receptor H1): inhibitor; GuideToPharmacology
- HTR7 (5-hydroxytryptamine receptor 7): inhibitor; GuideToPharmacology
- DRD2 (dopamine receptor D2): inhibitor; ChEMBL, TEND, TTD, TdgClinicalTrial
- CYP2D6 (cytochrome P450 family 2 subfamily D member 6 (gene/pseudogene)): FDA, PharmGKB
- TP53 (tumor protein p53): DTC
- DRD3 (dopamine receptor D3): inhibitor; ChEMBL
- BAZ2B (bromodomain adjacent to zinc finger domain 2B): DTC
- HTR2C (5-hydroxytryptamine receptor 2C): inhibitor; ChEMBL, GuideToPharmacology
- DRD1 (dopamine receptor D1): inhibitor; DTC, GuideToPharmacology, TEND, TdgClinicalTrial
- CBX1 (chromobox 1): DTC
- MPHOSPH8 (M-phase phosphoprotein 8): DTC
- RAD52 (RAD52 DNA repair protein): DTC
- EHMT2 (euchromatic histone lysine methyltransferase 2): DTC
- PPARD (peroxisome proliferator activated receptor delta): DTC
- ADRA1A (adrenoceptor alpha 1A): TEND, TdgClinicalTrial
- DRD4 (dopamine receptor D4): inhibitor; ChEMBL
- KDM4A (lysine demethylase 4A): DTC
- HTR6 (5-hydroxytryptamine receptor 6): inhibitor; GuideToPharmacology
- ATXN2 (ataxin 2): DTC
- DRD5 (dopamine receptor D5): inhibitor; GuideToPharmacology
